# D-serine catabolic process

Organism: Dictyostelium discoideum
Source: Gene Ontology annotations
Aspect: biological process
Evidence codes: IBA biological aspect of ancestor; IDA direct assay

The chemical reactions and pathways resulting in the breakdown of D-serine.

Genes annotated directly (2):
- DDB_G0279015 (hypothetical protein): involved in, IDA PMID:29740415; IBA
- srr (serine racemase): involved in, IDA (has input L-serine; has input D-serine; part of protein dehydration) PMID:22311068; IDA PMID:32474107

Identifier: GO:0036088
Synonyms: D-serine breakdown; D-serine catabolism; D-serine degradation
Parent terms: is a D-amino acid catabolic process
